Organism: Homo sapiens
Source: Harmonizome dataset GO Biological Process Annotations 2023
Set type: biological process
Association: gene-biological process associations from curated gene annotations
Measurement: association by literature curation

Genes (9):
- TARBP2 (TARBP2 subunit of RISC loading complex)
- DHX9 (DExH-box helicase 9)
- AGO3 (argonaute RISC catalytic component 3)
- HEXIM1 (HEXIM P-TEFb complex subunit 1)
- AGO1 (argonaute RISC component 1)
- AGO2 (argonaute RISC catalytic component 2)
- DICER1 (dicer 1, ribonuclease III)
- ADAR (adenosine deaminase RNA specific)
- AGO4 (argonaute RISC component 4)

Set: RISC complex assembly
The process in which a single-stranded small RNA associates with the RNA-initiated silencing complex (RISC); occurs as part of a process of gene silencing by small RNA. (Gene Ontology, GO_0070922)
Link: http://amigo.geneontology.org/amigo/term/GO_0070922
